Gene list: hsa-miR-151b
Species: Homo sapiens
Database: Harmonizome dataset TargetScan Predicted Nonconserved microRNA Targets
Link: http://www.targetscan.org/cgi-bin/targetscan/vert_70/targetscan.cgi?mirg=hsa-miR-151b
Set type: microRNA
Association: target gene-microRNA associations predicted using nonconserved miRNA seed sequences
Measurement: association by computational motif search

Genes (121):
- AK2 (adenylate kinase 2)
- BEST2 (bestrophin 2)
- SOX17 (SRY-box transcription factor 17)
- FANCA (FA complementation group A)
- SLC25A24 (solute carrier family 25 member 24)
- GDI1 (GDP dissociation inhibitor 1)
- DDX20 (DEAD-box helicase 20)
- ERAP1 (endoplasmic reticulum aminopeptidase 1)
- DNMBP (dynamin binding protein)
- GALP (galanin like peptide)
- LYPD3 (LY6/PLAUR domain containing 3)
- GLT1D1 (glycosyltransferase 1 domain containing 1)
- PLPPR5 (phospholipid phosphatase related 5)
- PTGDR2 (prostaglandin D2 receptor 2)
- PRODH (proline dehydrogenase 1)
- CARHSP1 (calcium regulated heat stable protein 1)
- CLEC4F (C-type lectin domain family 4 member F)
- SLC44A5 (solute carrier family 44 member 5)
- SIM2 (SIM bHLH transcription factor 2)
- SIGLEC1 (sialic acid binding Ig like lectin 1)
- CYB5B (cytochrome b5 type B)
- SLC7A5 (solute carrier family 7 member 5)
- LY9 (lymphocyte antigen 9)
- UTY (ubiquitously transcribed tetratricopeptide repeat containing, Y-linked)
- IQGAP1 (IQ motif containing GTPase activating protein 1)
- APH1A (aph-1A gamma-secretase subunit)
- SERPINF2 (serpin family F member 2)
- SLC66A2 (solute carrier family 66 member 2)
- HOXA3 (homeobox A3)
- TRPM2 (transient receptor potential cation channel subfamily M member 2)
- LARP4B (La ribonucleoprotein 4B)
- SFT2D3 (SFT2 domain containing 3)
- GPR173 (G protein-coupled receptor 173)
- MEST (mesoderm specific transcript)
- OLFM4 (olfactomedin 4)
- KDM2A (lysine demethylase 2A)
- WNT1 (Wnt family member 1)
- TRMT44 (tRNA methyltransferase 44 homolog)
- S1PR3 (sphingosine-1-phosphate receptor 3)
- ERI1 (exoribonuclease 1)
- SLC25A12 (solute carrier family 25 member 12)
- SH2D4B (SH2 domain containing 4B)
- CORO1B (coronin 1B)
- TAPBP (TAP binding protein)
- IGSF9B (immunoglobulin superfamily member 9B)
- EFNB2 (ephrin B2)
- LHCGR (luteinizing hormone/choriogonadotropin receptor)
- LRFN1 (leucine rich repeat and fibronectin type III domain containing 1)
- CHMP1A (charged multivesicular body protein 1A)
- CLDN2 (claudin 2)
- HAS1 (hyaluronan synthase 1)
- ZNF282 (zinc finger protein 282)
- SUCLG2 (succinate-CoA ligase GDP-forming subunit beta)
- LRCH1 (leucine rich repeats and calponin homology domain containing 1)
- INPP5D (inositol polyphosphate-5-phosphatase D)
- AFF4 (ALF transcription elongation factor 4)
- CHRAC1 (chromatin accessibility complex subunit 1)
- TRIM58 (tripartite motif containing 58)
- RAB40C (RAB40C, member RAS oncogene family)
- RAB35 (RAB35, member RAS oncogene family)
- FXR2 (FMR1 autosomal homolog 2)
- CDK11A (cyclin dependent kinase 11A)
- TOMM40 (translocase of outer mitochondrial membrane 40)
- NRP2 (neuropilin 2)
- SNTA1 (syntrophin alpha 1)
- RFX2 (regulatory factor X2)
- VSTM2L (V-set and transmembrane domain containing 2 like)
- PDLIM4 (PDZ and LIM domain 4)
- PILRB (paired immunoglobin like type 2 receptor beta)
- WFIKKN2 (WAP, follistatin/kazal, immunoglobulin, kunitz and netrin domain containing 2)
- LRRC19 (leucine rich repeat containing 19)
- TAL1 (TAL bHLH transcription factor 1, erythroid differentiation factor)
- CACNA1G (calcium voltage-gated channel subunit alpha1 G)
- TXNDC12 (thioredoxin domain containing 12)
- FKBP1A (FKBP prolyl isomerase 1A)
- HID1 (HID1 domain containing)
- CXCR5 (C-X-C motif chemokine receptor 5)
- DNAL4 (dynein axonemal light chain 4)
- NMNAT2 (nicotinamide nucleotide adenylyltransferase 2)
- CROT (carnitine O-octanoyltransferase)
- PCSK6 (proprotein convertase subtilisin/kexin type 6)
- CALCOCO1 (calcium binding and coiled-coil domain 1)
- HS3ST1 (heparan sulfate-glucosamine 3-sulfotransferase 1)
- DENND10 (DENN domain containing 10)
- B4GALT3 (beta-1,4-galactosyltransferase 3)
- LINC02915 (long independently transcribed non-coding RNA 2915)
- AP2A2 (adaptor related protein complex 2 subunit alpha 2)
- RNF213 (ring finger protein 213)
- PLP2 (proteolipid protein 2)
- CNTNAP4 (contactin associated protein family member 4)
- SCN4A (sodium voltage-gated channel alpha subunit 4)
- SERTAD2 (SERTA domain containing 2)
- C6orf136 (chromosome 6 open reading frame 136)
- SELE (selectin E)
- KLHL41 (kelch like family member 41)
- NME9 (NME/NM23 family member 9)
- TIMM8A (translocase of inner mitochondrial membrane 8A)
- ZFP64 (ZFP64 zinc finger protein)
- ZNF747 (zinc finger protein 747)
- KANK3 (KN motif and ankyrin repeat domains 3)
- SLC6A20 (solute carrier family 6 member 20)
- RGS17 (regulator of G protein signaling 17)
- NDE1 (nudE neurodevelopment protein 1)
- EDNRA (endothelin receptor type A)
- VANGL2 (VANGL planar cell polarity protein 2)
- PRLR (prolactin receptor)
- SARS1 (seryl-tRNA synthetase 1)
- ZNF296 (zinc finger protein 296)
- IL36RN (interleukin 36 receptor antagonist)
- CACHD1 (cache domain containing 1)
- SVEP1 (sushi, von Willebrand factor type A, EGF and pentraxin domain containing 1)
- MICAL3 (microtubule associated monooxygenase, calponin and LIM domain containing 3)
- SLC35E2B (solute carrier family 35 member E2B)
- FHIP2A (FHF complex subunit HOOK interacting protein 2A)
- PNMA8B (PNMA family member 8B)
- IMPDH2 (inosine monophosphate dehydrogenase 2)
- CTRC (chymotrypsin C)
- TVP23C (trans-golgi network vesicle protein 23 homolog C)
- SOX11 (SRY-box transcription factor 11)
- ZBTB42 (zinc finger and BTB domain containing 42)
- RNF40 (ring finger protein 40)
